Relations of Homo sapiens PSAPL1 in curated interaction databases, through Pathway Commons

PSAPL1 interacts with IFNA4 (BioGRID) [PMID 33961781]; PTDSS1 (BioGRID) [PMID 33961781]; ZNF550 (BioGRID) [PMID 33961781].